Organism: Canis lupus familiaris
Source: miRDB v6.0
Method: targets predicted by MirTarget, scored from 50 to 100; a score above 80 is most likely real

Predicted targets, score 80 to 90 (25):
- ARCN1 (archain 1)
- TOMM22 (translocase of outer mitochondrial membrane 22)
- IRF2 (interferon regulatory factor 2)
- CPPED1 (calcineurin like phosphoesterase domain containing 1)
- RNF111 (ring finger protein 111)
- PRELID1 (PRELI domain containing 1)
- DUSP18 (dual specificity phosphatase 18)
- FBXO42 (F-box protein 42)
- TPCN1 (two pore segment channel 1)
- TRIM37 (tripartite motif containing 37)
- ADD3 (adducin 3)
- CDK14 (cyclin dependent kinase 14)
- TYROBP (transmembrane immune signaling adaptor TYROBP)
- FOXA3 (forkhead box A3)
- AKAIN1 (A-kinase anchor inhibitor 1)
- DCTN6 (dynactin subunit 6)
- SUZ12 (SUZ12 polycomb repressive complex 2 subunit)
- NLRC3 (NLR family CARD domain containing 3)
- BRD1 (bromodomain containing 1)
- TJP1 (tight junction protein 1)
- TAOK1 (TAO kinase 1)
- LYPD3 (LY6/PLAUR domain containing 3)
- CD44 (CD44 molecule)
- TMED2 (transmembrane p24 trafficking protein 2)
- FRMD3 (FERM domain containing 3)

Predicted targets, score 90 to 100 (11):
- C1GALT1C1 (C1GALT1 specific chaperone 1)
- CARF (calcium responsive transcription factor)
- CLOCK (clock circadian regulator)
- CPEB1 (cytoplasmic polyadenylation element binding protein 1)
- DCAF5 (DDB1 and CUL4 associated factor 5)
- DOCK9 (dedicator of cytokinesis 9)
- FILIP1 (filamin A interacting protein 1)
- GDAP2 (ganglioside induced differentiation associated protein 2)
- PPP1R12A (protein phosphatase 1 regulatory subunit 12A)
- SRSF7 (serine and arginine rich splicing factor 7)
- TTC17 (tetratricopeptide repeat domain 17)

Transcript models since retired from RefSeq, score 80 or more (61):
- XM_005615749
- XM_005618387
- XM_005618389
- XM_005618647
- XM_005620894
- XM_005621528
- XM_005622432
- XM_005624835
- XM_005627538
- XM_005628493
- XM_005628495
- XM_005629998
- XM_005630673
- XM_005631764
- XM_005631991
- XM_005636713
- XM_005636714
- XM_005638460
- XM_005638462
- XM_005638463
- XM_005638464
- XM_005638465
- XM_005642146
- XM_014106301
- XM_014106302
- XM_014106303
- XM_014106304
- XM_014106305
- XM_014106306
- XM_014106307
- XM_014106308
- XM_014106309
- XM_014106310
- XM_014106311
- XM_014106312
- XM_014106314
- XM_014106315
- XM_014107182
- XM_014107183
- XM_014107184
- XM_014108961
- XM_014110681
- XM_014111013
- XM_014111549
- XM_014112455
- XM_014112459
- XM_014113925
- XM_014114662
- XM_014117276
- XM_014117277
- XM_014117391
- XM_014118809
- XM_014118810
- XM_014118812
- XM_014118946
- XM_014119502
- XM_014121521
- XM_535498
- XM_545352
- XM_844951
- XM_848323

microRNA: cfa-miR-455
